Organism: Homo sapiens
Source: GenCC gene-disease validity submissions

Genes (1):
- PRPH2 (peripherin 2): definitive (autosomal dominant, Ambry Genetics); definitive (semidominant, ClinGen) PMID:1684223 PMID:1749427; strong (autosomal recessive, PanelApp Australia) PMID:32660024; strong (autosomal dominant, PanelApp Australia) PMID:32660024

Disease: PRPH2-related retinopathy
Identifier: MONDO:1040055
